PD083244
Homo sapiens, Probes & Drugs

Targets (4):
- PIK3CA (phosphatidylinositol-4,5-bisphosphate 3-kinase catalytic subunit alpha): biochemical pActivity 7.1
- PIK3CG (phosphatidylinositol-4,5-bisphosphate 3-kinase catalytic subunit gamma): biochemical pActivity 6.39
- MTOR (mechanistic target of rapamycin kinase): cellular pActivity 9.15
- ATR (ATR checkpoint kinase): biochemical pActivity 4.93
